# Zfp986 (zinc finger protein 986)

Organism: Mus musculus
Source: DoRothEA, low-confidence levels D and E
Confidence scale: A (highest, curated) to E (lowest, predicted from motifs or co-expression)

Confidence E, positive mode of regulation (220):
Zscan18 Amz2 Ilkap Timm9 Acbd4 Cdadc1 Caml Inpp5a Trpc1 Cers5 Tubg2 Thoc1 Zfp647 Nr2f2 Rnf180 Grik5 Gon4l 2510002D24Rik Terf2ip Helq Cryzl1 Rpl14 Piwil4 Tns2 Plcg1
Crtap Magi2 Fbxo31 Apbb1 Ampd3 Ccnb1ip1 Tnfsf12 Rbm47 Mill2 Ezh1 Zfp637 Habp4 Zfp9 Commd6 Add1 Nacad Ttf1 Nt5c3b Wnt6 Aip Tmem240 Snrpn Bivm Efhd1 Nenf
Fcgr3 Prkra Thyn1 Lims2 Dnajc18 Rragb Il11ra2 Rpl22 Hid1 Pfdn5 Vamp2 Rnf5 Cln5 4933427D14Rik Cfap36 Zcwpw1 Lrch2 Ppif Zfand1 Tmod2 Maf1 Tomm7 Mast2 Zfp358 Zkscan14
Zfp438 Sarnp Xpa Alkbh1 Sobp Hand2 Zfp7 Csnk1e Ngdn Epc1 Dhcr7 P4hb Zfp2 Phf2 Crtc3 Tceal1 Ssbp2 Flt3l Akt3 Brd3os Maml1 Map7d3 Iscu Tmem50b Anapc16
Zfp251 Zbtb4 H2aj Klhdc1 Pde1a Kat8 Fkbp8 Arl3 Zrsr2-ps1 Gtf2ird2 Zkscan17 Tulp3 Arhgap10 Cbx7 Cep68 Uimc1 Dph7 Eid2b Tars3 Dipk1b Map3k3 Zfp28 Trpv4 Cacnb1 Mob2
Lrch1 Cdipt Ctsf Eif4enif1 Lama5 Arhgef25 Zscan21 Efemp2 Ing1 Lgi4 Hrc Fcgr2b Dtx3 Scamp2 Spata6 Fbxw4 Usp13 Sgf29 Tcea2 Fmc1 Gprasp1 Eif3l Negr1 Pkd2 Eif3f
Spry2 Ctsb Taf3 Arhgef17 Sorbs3 Eno2 Enkd1 Nek9 Nfatc4 Rps27rt Arl6ip4 St6galnac6 Npr2 Phf1 Anks3 Lamb2 H2az2 Stmn4 Numbl 4933405L10Rik Eif3h Cry2 Parp6 Czib Parl
Aamdc Prpf3 Rgs11 Tmem8b Dcp1b Rab11fip3 Fxyd1 Pcbp4 Scmh1 Rpl19 Prrt1 Mutyh Kank2 Slc25a38 Cdk9 Radil Thap7 Clpb Cramp1 Il11ra1 Tsc22d1 Vdac1 Mecp2 Zc3h10 Tspyl2
Zfp763 Copg1 Mill1 Naca Evc2 Vps72 Rras Rpl29 Pou6f1 Uvrag Mrps21 Rps25 Pcnp Ercc5 Ppp1r3f Cdkn1b Eif3g Rpl37 Emd Rpl4
